pheochromocytoma/paraganglioma syndrome 6
Drosophila melanogaster, Alliance of Genome Resources disease annotations

A paraganglioma characterized by the development of neuroendocrine neoplasms, known as paragangliomas that has material_basis_in heterozygous mutation in the SLC25A11 gene on chromosome 17p13.

Identifier: DOID:0061221
Synonyms: Paragangliomas 6; PGL6; PPGL6; SLC25A11-RELATED CONDITION
Parent terms: is a Hereditary Paraganglioma-Pheochromocytoma Syndromes
Evidence codes: IEA electronic annotation

Associated genes (3):
- CG18418 (uncharacterized protein): implicated via orthology, IEA based on SLC25A11 (Hsa)
- CG1907 (uncharacterized protein): implicated via orthology, IEA based on SLC25A11 (Hsa)
- CG7514 (uncharacterized protein): implicated via orthology, IEA based on SLC25A11 (Hsa)
